Organism: Homo sapiens
Source: Harmonizome dataset HPO Gene-Disease Associations
Set type: phenotype
Association: gene-phenotype associations by mapping disease genes to disease phenotypes
Measurement: association by data aggregation

Genes (268):
A2ML1 ABCC8 ACVR1 AKT1 ALX3 AMER1 ANKRD11 ARID1B ARL6 ASXL1 ATR ATRIP ATRX B3GLCT BAZ1B BBS1 BBS10 BBS12 BBS2 BBS4 BBS5 BBS7 BBS9 BCOR BCR
BLM BMP2 BMP4 BMPR1B BPNT2 BRAF BRCA2 BRIP1 BUB1 BUB1B BUB3 C12orf57 CANT1 CCDC8 CCNQ CD96 CDC6 CDT1 CEP152 CEP290 CEP57 CHD7 CHL1 CHRNA7 CHST3
CHSY1 CILK1 CITED2 CLCF1 CLIP2 CNTN1 CNTN4 COL11A1 COMP CPAP CRBN CREBBP CRKL CRLF1 CUL7 DHCR7 DOK7 DPAGT1 EBP EFNB1 EFTUD2 EIF4A3 ELN EMG1 ERCC4
ESCO2 EVC EVC2 EXOSC3 EZH2 FANCA FANCB FANCC FANCD2 FANCE FANCF FANCG FANCI FANCL FANCM FBN2 FGD1 FGF10 FGFR2 FGFR3 FLII FLNA FLNB FNBP4 GABRD
GATA4 GATA5 GATA6 GCK GDF1 GDF5 GJA1 GJA5 GPC3 GPC4 GTF2I GTF2IRD1 H19 HDAC4 HDAC8 HIC1 HMGA2 HOXA11 HOXA13 HOXD13 HPGD HRAS IFT122 IFT27 IFT43
IGF1 IGF1R IHH IKBKG INS JAG1 KAT6B KCNAB2 KCNJ11 KCNJ2 KDM5C KIF7 KMT2A KPTN KRAS L1CAM LBR LEMD3 LIFR LIG4 LIMK1 LMBR1 LMX1B LZTFL1 MAFB
MAPK1 MASP1 MBD5 MED12 MGAT2 MKKS MKS1 MOGS MYBPC1 MYH3 NAA10 NDN NIPBL NKX2-5 NOG NRAS NSUN2 OBSL1 OFD1 ORC1 ORC4 ORC6 PAFAH1B1 PALB2 PAX3
PCNT PEX1 PHGDH PIEZO2 PIGL PIK3R1 PITX1 PNPLA6 PQBP1 PRDM16 PTEN PTF1A PTH1R PTPN11 RAB18 RAB23 RAB3GAP1 RAB3GAP2 RAD21 RAD51C RAF1 RAI1 RAPSN RARS2 RB1
RBBP8 RBM28 RBM8A RFC2 RIT1 RNF216 RNU4ATAC ROR2 SALL1 SALL4 SATB2 SCARF2 SEMA3E SF3B4 SH3PXD2B SHANK3 SHH SHOX SIM1 SIX6 SKI SLC26A2 SLC2A10 SLCO5A1 SLX4
SMAD4 SMC1A SMC3 SMOC1 SNRPN SOS1 SOST SRCAP STUB1 SULF1 TBL2 TBX1 TBX15 TBX2 TBX22 TBX4 TCTN3 TFAP2A TFAP2B TNNI2 TNNT3 TP63 TPM2 TRIM32 TRPS1
TRPV4 TSEN54 TTC8 TWIST1 UBA1 UBR1 VPS13B VRK1 WDPCP WDR19 WDR35 WNT5A WNT7A XYLT1 YWHAE ZC4H2 ZFPM2 ZIC3

Set: deviation of the hand or of fingers of the hand
Displacement of the hand or of fingers of the hand from their normal position. (Human Phenotype Ontology, HP_0009484)
Link: http://compbio.charite.de/hpoweb/showterm?id=HP:0009484
